Disease: Renal tubular dysgenesis of genetic origin
Species: Homo sapiens
Database: Orphanet rare diseases and associated genes
Identifier: ORPHA:97369
Parent terms: is a Renal tubular dysgenesis; is a Genetic non-syndromic renal or urinary tract malformation

Associated genes (4):
- ACE (angiotensin I converting enzyme): disease-causing germline mutation(s), PMID:16116425 PMID:22095942
- AGT (angiotensinogen): disease-causing germline mutation(s), PMID:16116425 PMID:22095942
- AGTR1 (angiotensin II receptor type 1): disease-causing germline mutation(s), PMID:16116425 PMID:22095942
- REN (renin): disease-causing germline mutation(s), PMID:16116425 PMID:22095942
